FAM124A (Homo sapiens): relations recorded in curated interaction databases

FAM124A interacts with ACAD11 (BioGRID) [PMID 33961781]; ATPAF2 (BioGRID) [PMID 33961781]; BEND7 (IntAct/BioGRID) [PMID 21516116]; CCDC33 (IntAct/BioGRID) [PMID 21516116, 25416956]; CEP70 (IntAct/BioGRID) [PMID 25416956]; CGGBP1 (IntAct/BioGRID) [PMID 25416956]; DIXDC1 (BioGRID) [PMID 33961781]; DOCK8 (IntAct/BioGRID) [PMID 25416956]; FOXP2 (IntAct/BioGRID) [PMID 25416956]; IHO1 (IntAct/BioGRID) [PMID 25416956]; IL16 (IntAct/BioGRID) [PMID 32296183]; INO80E (IntAct/BioGRID) [PMID 25416956]; KIFC3 (IntAct/BioGRID) [PMID 25416956]; LNX1 (IntAct/BioGRID) [PMID 25416956]; LRBA (BioGRID) [PMID 33961781]; MPDZ (BioGRID) [PMID 33961781]; NBEA (BioGRID) [PMID 33961781]; NCK2 (IntAct/BioGRID) [PMID 32296183]; NDE1 (BioGRID) [PMID 33961781]; NKAP (IntAct/BioGRID/HPRD) [PMID 16189514]; PALS1 (IntAct/BioGRID) [PMID 28514442, 33961781]; PATJ (BioGRID) [PMID 33961781]; PHC2 (IntAct/BioGRID) [PMID 25416956]; PRKG1 (IntAct/BioGRID) [PMID 25416956, 31515488]; RAB3IP (IntAct/BioGRID) [PMID 25416956].
FAM124A interacts with RBM10 (IntAct/BioGRID/HPRD) [PMID 16189514]; ROCK1 (IntAct/BioGRID) [PMID 25416956]; SAXO1 (IntAct/BioGRID) [PMID 25416956]; SNX27 (BioGRID) [PMID 33961781]; SNX5 (BioGRID) [PMID 33961781]; SRPK1 (IntAct/BioGRID) [PMID 23602568]; STAC3 (IntAct/BioGRID) [PMID 25416956]; THAP1 (IntAct/BioGRID) [PMID 25416956]; TLE5 (IntAct/BioGRID) [PMID 25416956]; TRIM41 (IntAct/BioGRID) [PMID 25416956]; TRIM54 (IntAct/BioGRID) [PMID 25416956]; YWHAE (BioGRID) [PMID 33961781]; YWHAG (BioGRID) [PMID 33961781]; YWHAZ (BioGRID) [PMID 33961781]; ZBTB44 (IntAct/BioGRID) [PMID 25416956]; ZFP64 (IntAct/BioGRID) [PMID 25416956]; ZNF165 (IntAct/BioGRID/HPRD) [PMID 16189514, 25416956]; ZNF250 (IntAct/BioGRID) [PMID 25416956]; ZYX (BioGRID) [PMID 33961781]; ZZZ3 (IntAct/BioGRID) [PMID 25416956].